# P-type calcium transporter activity

Organism: Canis lupus familiaris
Source: Gene Ontology annotations
Aspect: molecular function
Evidence codes: IBA biological aspect of ancestor; IEA electronic annotation; ISS sequence or structural similarity

Enables the transfer of a solute or solutes from one side of a membrane to the other according to the reaction: ATP + H2O + Ca2+(in) = ADP + phosphate + Ca2+(out).

Genes annotated directly (4):
- ATP2B4 (ATPase plasma membrane Ca2+ transporting 4): enables, IEA; IBA
- ATP2B3 (ATPase plasma membrane Ca2+ transporting 3): enables, IEA; IBA
- ATP2A2 (ATPase sarcoplasmic/endoplasmic reticulum Ca2+ transporting 2): enables, IEA; ISS
- ATP2B2 (ATPase plasma membrane Ca2+ transporting 2): enables, IEA; IBA

Genes annotated directly: enables, IEA (5):
ATP2C2, ATP2A3, ATP2B1, ATP2A1, ATP2C1

Identifier: GO:0005388
Synonyms: ATP-dependent calcium transmembrane transporter activity; calcium transmembrane transporter activity, phosphorylative mechanism; calcium transporting ATPase activity; calcium-transporting ATPase activity
Parent terms: is a calcium ion transmembrane transporter activity; is a P-type ion transporter activity; is a ATPase-coupled monoatomic cation transmembrane transporter activity
Child terms with annotated genes: P-type calcium transporter activity involved in regulation of cardiac muscle cell membrane potential (1); P-type calcium transporter activity involved in regulation of presynaptic cytosolic calcium ion concentration (1); P-type calcium transporter activity involved in regulation of postsynaptic cytosolic calcium ion concentration (1)
